GO term: protein-macromolecule adaptor activity
Species: Pseudomonas aeruginosa PAO1
Database: Gene Ontology annotations
Description: An adaptor activity that brings together two or more macromolecules in contact, permitting those molecules to function in a coordinated way. The adaptor can bring together two proteins, or a protein and another macromolecule such as a lipid or a nucleic acid.
Identifier: GO:0030674
Synonyms: protein binding, bridging
Parent terms: is a molecular adaptor activity
Child terms with annotated genes: protein-membrane adaptor activity (1); protein-RNA adaptor activity (1); enzyme-substrate adaptor activity (2)
Aspect: molecular function
Evidence codes: IBA biological aspect of ancestor

Genes annotated directly (1):
- omlA (outer membrane lipoprotein OmlA): enables, IBA

Further genes annotated to more specific terms (4):
- algG (alginate-c5-mannuronan-epimerase AlgG)
- ftsA (cell division protein FtsA)
- infA (translation initiation factor IF-1)
- nosD (copper-binding periplasmic protein)
